Organism: Homo sapiens
Source: Harmonizome dataset GeneRIF Biological Term Annotations
Set type: biological term
Association: gene-biological term associations from literature-supported statements describing functions of genes
Measurement: association by literature curation

Genes (7):
- SQSTM1 (sequestosome 1)
- PUS1 (pseudouridine synthase 1)
- SPDEF (SAM pointed domain containing ETS transcription factor)
- ITGB3 (integrin subunit beta 3)
- PSEN1 (presenilin 1)
- HTT (huntingtin)
- DNAJB1 (DnaJ heat shock protein family (Hsp40) member B1)

Gene set: psi
